Organism: Caenorhabditis elegans
Source: WormBase anatomy annotations

Genes expressed here (51):
- dve-1 (Homeobox protein dve-1): WBPaper00060123 | enriched, WBPaper00061340; WBPaper00061651; WBPaper00065841
- unc-6 (Netrin unc-6): WBPaper00002378; WBPaper00053702 | enriched, WBPaper00061340
- deg-3 (Acetylcholine receptor subunit alpha-type deg-3): WBPaper00002167 | enriched, WBPaper00061340
- nmr-2 (Ionotropic glutamate receptor C-terminal domain-containing protein;PBPe domain-containing protein): WBPaper00004567 | enriched, WBPaper00050990; WBPaper00061340; WBPaper00061651; 1 more
- glb-19 (Globin domain-containing protein): enriched, WBPaper00050990; WBPaper00061340; WBPaper00061651; 1 more
- glr-1 (Glutamate receptor 1): WBPaper00004567; WBPaper00002308; WBPaper00002309; 1 more | enriched, WBPaper00065841
- pdf-2 (Pigment dispersing factor homolog pdf-2): WBPaper00035124 | enriched, WBPaper00065841
- pha-4 (Defective pharyngeal development protein 4): WBPaper00031983
- F59E11.7 (T20D4.11-like domain-containing protein): WBPaper00044679 | enriched, WBPaper00061651; WBPaper00065841
- zag-1 (Zinc finger E-box-binding homeobox protein zag-1): WBPaper00055360; WBPaper00060123 | enriched, WBPaper00061340
- lin-11 (Protein lin-11): WBPaper00003025; WBPaper00004906; WBPaper00050810; 2 more | enriched, WBPaper00061340; WBPaper00061651; WBPaper00065841 | uncertain, WBPaper00050810
- bicd-1 (Protein bicaudal D homolog): uncertain, WBPaper00044287
- lin-29 (C2H2-type domain-containing protein;Zinc finger transcription factor lin-29): WBPaper00055982
- ntr-2 (Nematocin receptor 2): WBPaper00041684 | enriched, WBPaper00050990; WBPaper00065841
- flp-12 (FMRF-Like Peptide): WBPaper00060815
- dmd-5 (Doublesex- and mab-3-related transcription factor dmd-5): WBPaper00049547
- dmd-10 (Doublesex- and mab-3-related transcription factor dmd-10): WBPaper00049547
- irx-1 (Putative iroquois-class homeodomain protein irx-1): WBPaper00060123 | enriched, WBPaper00061340; WBPaper00065841
- unc-71 (Disintegrin and metalloproteinase domain-containing protein unc-71): WBPaper00005955
- odr-2 (Homolog of Odr-2 (Two);Protein quiver;Protein sleepless): WBPaper00004498; WBPaper00060815 | enriched, WBPaper00061340
- flp-7 (TPMQRSSMVRF-amide 2): WBPaper00024197; WBPaper00050694; WBPaper00060815 | enriched, WBPaper00061340; WBPaper00061651; WBPaper00065841
- acr-5 (Acetylcholine receptor subunit alpha-type acr-5): WBPaper00060815 | enriched, WBPaper00061340; WBPaper00065841
- lite-1 (High-energy light unresponsive protein 1): WBPaper00032087; WBPaper00046411 | enriched, WBPaper00061340; WBPaper00061651; WBPaper00065841
- ast-1 (Transcription factor ast-1): WBPaper00027206 | enriched, WBPaper00061340; WBPaper00065841
- frpr-14 (G-protein coupled receptors family 1 profile domain-containing protein): enriched, WBPaper00050990; WBPaper00061651; WBPaper00065841
- lin-41 (Protein lin-41): WBPaper00061922
- glr-2 (Glutamate receptor 2): WBPaper00004567; WBPaper00024385; WBPaper00060815 | enriched, WBPaper00061340; WBPaper00061651; WBPaper00065841
- srsx-12 (G-protein coupled receptors family 1 profile domain-containing protein): WBPaper00053510
- unc-17 (Vesicular acetylcholine transporter unc-17): WBPaper00049020 | enriched, WBPaper00061340
- mom-5 (Protein mom-5): WBPaper00044679
- unc-7 (Innexin;Innexin unc-7): WBPaper00034741 | enriched, WBPaper00065841
- unc-47 (Vesicular GABA transporter): WBPaper00050266 | enriched, WBPaper00061340
- plr-1 (putative E3 ubiquitin-protein ligase plr-1): WBPaper00044679; WBPaper00046126
- acbp-6 (ACB domain-containing protein): uncertain, WBPaper00038378
- deg-1 (Degenerin deg-1): WBPaper00002711 | enriched, WBPaper00065841
- srm-1 (Serpentine Receptor, class M): WBPaper00053510
- T01C1.4 (Ovule protein): enriched, WBPaper00050990; WBPaper00061340; WBPaper00061651; 1 more
- nhr-67 (Nuclear hormone receptor family member nhr-67): WBPaper00035106
- dop-5 (G-protein coupled receptors family 1 profile domain-containing protein): enriched, WBPaper00050990; WBPaper00061340; WBPaper00065841
- vab-15 (Homeobox protein vab-15): WBPaper00029055; WBPaper00060123 | enriched, WBPaper00061340
- rig-6 (Contactin rig-6): WBPaper00033047 | enriched, WBPaper00061340
- twk-40 (Potassium channel domain-containing protein): WBPaper00064001 | enriched, WBPaper00061340; WBPaper00065841
- npr-17 (putative G-protein coupled receptor C06G4.5): WBPaper00036369
- unc-80 (Protein unc-80): WBPaper00064001 | enriched, WBPaper00061340
- nmr-1 (LITAF domain-containing protein): WBPaper00004567; WBPaper00004836; WBPaper00060815; 1 more | enriched, WBPaper00065841
- ins-17 (Insulin-like peptide 17): WBPaper00041709 | enriched, WBPaper00065841
- vem-1 (Protein vem-1): WBPaper00024484
- inx-18 (Innexin): WBPaper00024232
- flp-22 (SPSAKWMRF-amide 3): WBPaper00024197 | enriched, WBPaper00061340; WBPaper00061651; WBPaper00065841
- efn-2 (Ephrin RBD domain-containing protein): WBPaper00044067
- K01A6.4 (Glycine Rich Secreted Protein): enriched, WBPaper00050990; WBPaper00061340; WBPaper00061651; 1 more

Genes expressed here: WBPaper00060123 (15):
- ceh-74 (Homeobox domain-containing protein)
- ceh-21 (Homeobox protein ceh-21)
- ceh-100 (Homeobox domain-containing protein)
- ceh-82 (Homeobox domain-containing protein)
- ceh-89 (Homeodomain-only protein)
- ceh-38 (Homeobox protein ceh-38;One cut domain family member)
- ceh-58 (Homeobox domain-containing protein)
- ceh-18 (Homeobox protein ceh-18;POU domain protein)
- ceh-39 (Homeobox protein ceh-39)
- ceh-44 (Homeobox protein cut-like ceh-44)
- ceh-48 (One cut domain family member)
- ceh-88 (Homeobox domain-containing protein)
- ceh-41 (Homeobox domain-containing protein)
- ceh-30 (Homeobox protein ceh-30)
- nsy-7 (Transcription factor nsy-7)

Genes expressed here: enriched, WBPaper00050990; WBPaper00061340 (7):
acr-12 F54B3.4 gbb-2 H04M03.12 R07B7.2 sphr-1 twk-39

Genes expressed here: enriched, WBPaper00050990 (254):
acc-4, acdh-13, ahr-1, arrd-16, arrd-26, B0348.2, bath-30, BE10.1, C01G10.14, C01G5.4, C06A12.3, C06G4.4, C07G3.10, C10C6.7, C12D5.4, C24A11.1, C24D10.5, C32E8.12, C36H8.1, C37H5.13, C39F7.1, C41H7.2, C45G9.12, C45H4.14, C46A5.6,
C47E8.3, C56A3.8, cdh-1, ceh-17, ceh-24, ceh-6, cfz-2, chtl-1, cku-70, clc-7, cpb-1, cylc-2, cyp-13A8, cyp-14A1, D1081.4, dbd-15, ddn-2, del-1, dmsr-3, dmsr-6, dop-2, dyf-5, ecps-1, EGAP5.1, egl-36,
eipr-1, elli-1, elmd-1, elo-8, enri-2, enu-3.2, enu-3.4, enu-3.5, enu-3.6, erh-2, F08B4.8, F08C6.5, F08G12.1, F09E5.9, F10G7.10, F16B3.3, F17A9.4, F19C7.4, F21A3.2, F23C8.3, F27C1.4, F28H6.4, F31B12.3, F36D1.12, F36D1.9,
F36H12.4, F40D4.13, F41E6.1, F41G3.10, F43G9.21, F45E1.2, F45G2.7, F46C3.7, F47B3.4, F47F2.1, F49B2.7, F52D10.4, F52F10.2, F52H2.1, F53A2.3, F54F7.3, F59A7.2, F59A7.5, fnci-1, frpr-18, frpr-21, glb-22, glb-29, glb-6, glb-7,
glc-3, glr-5, gly-12, gpr-158, gst-9, hmg-20, hot-8, hst-3.2, immp-1, ins-11, ins-13, inx-22, ipp-5, irld-14, K07A1.13, K07H8.5, K09G1.2, K10C2.12, K11H12.9, klc-1, kqt-1, ksr-1, kvs-1, lgc-39, lgc-46,
lgc-53, lin-8, lsm-4, M04C7.4, M04G7.1, M05B5.7, M05D6.8, madd-3, mbtr-1, mcm-2, mina-1, mppa-1, msp-65, nca-2, nep-11, nlp-56, nlp-70, nlr-1, npr-23, npr-32, npr-35, npr-4, nspa-4, nspa-6, nspa-7,
nspc-1, nspc-2, nspc-3, nspc-4, nspd-3, nssp-29, nssp-46, nssp-80, pdk-1, pept-3, pll-1, pph-6, prhg-1, prom-1, ptr-12, R09E10.13, R10D12.6, R10E9.2, R12B2.3, R12G8.1, R148.5, rab-11.2, rde-10, rig-3, rig-5,
rpi-2, scd-2, ser-4, set-19, sfxn-2, slcf-2, slo-1, smc-3, snpc-1.2, spg-7, spp-26, sro-1, srp-2, srt-7, sto-6, sulp-1, sydn-1, T02E1.6, T05A10.6, T10D4.6, T13F3.8, T23G11.1, T26E3.10, T28H10.1, taf-7.2,
tbx-34, tfg-1, tig-2, tmem-132, tmem-39, tofu-6, tpp-2, trp-2, ttr-7, twk-16, twk-17, ubc-17, ugt-29, W02D9.7, wshc-4, xpd-1, Y106G6G.2, Y111B2A.2, Y113G7C.1, Y14H12B.2, Y22D7AL.7, Y23H5A.2, Y32G9B.1, Y37F4.1, Y39F10C.1,
Y43F8B.28, Y46D2A.1, Y47D3A.34, Y47G6A.3, Y49A10A.2, Y49F6B.8, Y51B9A.7, Y52B11A.11, Y53F4A.2, Y54F10AM.11, Y54G11A.14, Y54G11A.3, Y54G2A.16, Y57A10C.9, Y62H9A.3, Y73B3A.4, Y73B6BL.288, Y73F4A.1, Y76B12C.9, Y87G2A.20, Y9D1A.1, ZC412.5, zfr-1, zig-4, ZK1098.9,
ZK721.3, ZK909.6, ZK994.6, zyg-1

Genes expressed here: enriched, WBPaper00050990; WBPaper00065841 (7):
- npr-29 (putative G-protein coupled receptor npr-29)
- C09G1.4 (uncharacterized protein)
- T23F2.2 (GRIP domain-containing protein)
- rab-37 (RAB family)
- spe-15 (Myosin VI cargo binding domain-containing protein;Myosin motor domain-containing protein)
- nssp-39 (Neuropeptide-Like Protein)
- efn-4 (Ephrin-4)

Genes expressed here: enriched, WBPaper00061340 (206):
F09G8.5, egl-44, unc-4, nssp-78, jkk-1, T25B6.4, abhd-14, fozi-1, arr-1, Y51H4A.1, syd-1, unc-41, cdh-4, nrsn-1, F21A9.2, rgs-6, ZK131.11, tmem-218, K08C9.5, tbc-18, marc-4, nekl-4, cerk-1, ptrn-1, jnk-1,
hlh-32, frpr-9, svop-1, Y53F4B.20, R05G6.10, Y37F4.8, iglr-3, rnp-9, nlf-1, ensh-1, Y54G2A.26, ceh-16, C50E3.6, tsp-7, nmtn-1, T04B8.1, Y38E10A.3, nlp-57, K08C7.1, pghm-1, srv-24, C50B8.4, aex-6, srab-1, sri-51,
srg-29, T04F8.9, R01E6.7, rabi-1, R07A4.2, calf-1, Y113G7B.27, T08B2.11, unc-79, glna-3, asm-2, lge-1, vab-8, dhs-17, E02A10.3, fmil-1, Y54E10BL.3, F57B7.2, F47D12.3, Y52B11A.18, H35N09.1, Y34B4A.4, dkf-2, cnd-1, unc-25,
oig-5, M03C11.1, nhr-95, puf-7, pkc-1, R13A5.15, flp-18, ttyh-1, cyp-33C6, T02E9.5, F45E1.1, F56F10.2, F38B6.6, max-1, F38H4.4, nas-20, ilys-4, Y119C1B.3, snf-1, mnr-1, fmi-1, pdf-1, F46C5.2, T14B4.3, nlp-59,
F28E10.1, ncam-1, ric-4, acr-9, C54E10.6, F37A4.5, ric-19, dop-1, C29H12.6, F46C5.4, ccdc-149, daf-16, C54G4.5, srr-10, snn-1, T14B4.9, F54E4.3, cank-26, C44C10.5, pak-1, tbc-7, emc-3, F47E1.4, slc-17.1, M03B6.1,
atic-1, unc-13, atat-2, srz-37, T10B5.4, F09B9.5, egl-21, mlt-4, clip-1, pals-8, oac-58, ephx-1, ptp-3, sol-2, Y57G11C.22, H05L14.3, nhr-175, F56C4.1, ivd-1, unc-1, ten-1, mihp-1, twk-49, apt-9, dma-1,
F47B10.8, F53B2.5, gcy-11, rga-9, lron-5, lin-10, bam-2, T24H10.4, lgc-56, sipa-1, nlp-9, soc-3, fbxb-78, ZK470.1, pes-7, acr-2, cgef-1, cpg-8, sad-1, Y51H7C.15, ZK287.1, clec-25, nas-21, unc-76, flp-5,
mps-2, sea-2, pod-1, F52B10.3, lec-7, gap-1, gogo-1, ZK353.4, cyp-33C5, C11E4.6, sbt-1, tpan-1, R08D7.5, T04A8.18, ctbp-1, tag-180, gtnt-48, nlp-45, nssp-60, R13H4.5, K07D4.4, T22B7.7, F26E4.3, dyrb-1, T19D12.6,
F33C8.4, R07G3.8, pgal-1, cah-1, lin-33, F39B2.3

Genes expressed here: enriched, WBPaper00061340; WBPaper00065841 (16):
- acr-20 (AcetylCholine Receptor)
- acr-24 (AcetylCholine Receptor)
- C02B10.3 (EGF-like domain-containing protein C02B10.3)
- C54D10.5 (G-protein coupled receptors family 1 profile domain-containing protein)
- elt-1 (GATA-type domain-containing protein;Transcription factor elt-1)
- F55C12.4 (uncharacterized protein)
- nlp-14 (Neuropeptide-Like Protein)
- npr-13 (G-protein coupled receptors family 1 profile domain-containing protein;G_PROTEIN_RECEP_F1_2 domain-containing protein)
- npr-24 (G-protein coupled receptors family 1 profile domain-containing protein)
- pst-2 (Adenosine 3'-phospho 5'-phosphosulfate transporter 2)
- sol-1 (Suppressor of lurcher protein 1)
- srsx-17 (G-protein coupled receptors family 1 profile domain-containing protein)
- T15B7.15 (GRIP domain-containing protein)
- Y57G11C.46 (Serpentine Receptor, class T)
- ZK757.1 (uncharacterized protein)
- ZK816.1 (DUF3301 domain-containing protein)

Genes expressed here: enriched, WBPaper00061340; WBPaper00061651 (15):
cdka-1, ubh-1, nac-3, lntl-1, cmd-1, chdp-1, unc-104, gpc-2, rcan-1, cla-1, istr-1, cdr-4, casy-1, unc-14, F58H10.1

Genes expressed here: enriched, WBPaper00061340; WBPaper00061651; WBPaper00065841 (32):
K10C9.1, nlp-35, T19H5.4, nssp-65, F29B9.5, F48E3.2, R107.2, cutl-15, sem-4, sto-2, gst-31, unc-77, anat-1, K01A6.6, pkc-2, F22B5.4, K10G9.2, jip-1, zig-5, T10G3.8, W07A12.8, M03F8.6, F57C9.6, C17H11.1, F53C3.4,
F26F12.8, ador-1, hlb-1, nlp-8, nlp-10, klp-4, arrd-17

Genes expressed here: enriched, WBPaper00061651; WBPaper00065841 (37):
- C48E7.6 (Chondroitin sulfate proteoglycan 4)
- glb-10 (Globin domain-containing protein)
- glb-17 (Globin domain-containing protein)
- shw-1 (BTB domain-containing protein)
- nlp-101 (Neuropeptide-Like Protein)
- fbxa-84 (F-box domain-containing protein)
- sqrd-1 (FAD/NAD(P)-binding domain-containing protein;Pyr_redox_2 domain-containing protein;Sulfide:quinone oxidoreductase, mitochondrial)
- ZK563.7 (Apyrase)
- C50C3.5 (putative calcium-binding protein C50C3.5)
- gst-39 (glutathione transferase)
- tmc-1 (Transmembrane channel-like protein 1)
- aqp-2 (Aquaporin-9)
- arrd-6 (Arrestin C-terminal-like domain-containing protein)
- ptr-5 (SSD domain-containing protein)
- nssp-2 (DUF148 domain-containing protein)
- gst-11 (glutathione transferase)
- qui-1 (Protein qui-1)
- F40G12.2 (DUF19 domain-containing protein)
- T10G3.1 (uncharacterized protein)
- ags-3 (Activator of G protein signaling;TPR_REGION domain-containing protein;Tetratricopeptide repeat protein 28)
- linc-5 (ncRNA)
- acr-15 (Acetylcholine receptor subunit alpha-type acr-15)
- flp-14 (KHEYLRF-amide 4)
- txt-13 (transcellular chaperone signaling (x)cross tissue)
- T27A10.2 (uncharacterized protein)
- ppk-2 (1-phosphatidylinositol-5-phosphate 4-kinase)
- R13H7.2 (G-protein coupled receptors family 1 profile domain-containing protein)
- frpr-13 (G-protein coupled receptors family 1 profile domain-containing protein)
- F53C3.6 (CX domain-containing protein)
- tmie-1 (Transmembrane inner ear)
- H35B03.1 (START domain-containing protein)
- T05C12.11 (uncharacterized protein)
- pdl-1 (Phosphodiesterase delta-like protein)
- spv-1 (F-BAR domain-containing protein;Spermathecal Physiology Variant)
- C10B5.3 (uncharacterized protein)
- cua-1 (P-type Cu(+) transporter)
- nssp-16 (Neuropeptide-Like Protein)

Genes expressed here: enriched, WBPaper00061651 (76):
taap-1 F26H9.5 eat-16 mtpn-1 dhhc-4 ida-1 gst-5 W05H9.3 ugt-50 ubq-1 ttll-12 ZC247.1 R107.5 gplb-1 M01H9.3 sax-7 pck-1 tba-1 ubc-3 mkk-4 lec-2 lmd-3 mdt-26 F44E5.4 F44E5.5
ZC449.8 hsp-70 gdi-1 nurf-1 twf-2 rplp-1 pccb-1 gst-16 hsp-16.41 C30E1.9 clp-1 mdl-1 scp-1 unc-44 gpb-1 cyp-33C8 hsp-4 tmem-184 efr-3 ftt-2 dap-1 rpl-12 aip-1 unc-115 lgg-1
glb-1 hsp-16.2 F36D4.5 H10D18.5 W02C12.2 his-37 tos-1 frm-10 drap-1 kin-1 rps-20 ZK54.3 xbp-1 tent-5 ipgm-1 daf-14 F43C9.2 gst-1 aldo-1 Y43F8B.2 frm-1 hsp-110 Y17D7B.4 hsp-16.11 nra-1
Y94H6A.10

Genes expressed here: enriched, WBPaper00065841 (83):
- C50F4.9 (Cocaine- and amphetamine-regulated transcript protein)
- W04C9.5 (GTP-binding protein)
- Y48C3A.5 (Serine-rich adhesin for platelets;uncharacterized protein)
- K04C2.7 (Polyprenol reductase)
- gem-4 (Nicotinic receptor-associated protein 1)
- lgc-31 (Neur_chan_memb domain-containing protein;Neurotransmitter-gated ion-channel transmembrane domain-containing protein)
- cwn-2 (Protein Wnt-2)
- sul-3 (Sulfatase N-terminal domain-containing protein)
- slc-17.5 (Major facilitator superfamily (MFS) profile domain-containing protein)
- glb-2 (GLOBIN domain-containing protein)
- C30F12.5 (AbLIM_anchor domain-containing protein)
- ZK1073.2 (uncharacterized protein)
- sulp-4 (STAS domain-containing protein)
- Y55F3BL.6 (YqaE/Pmp3 family membrane protein)
- F25H5.2 (uncharacterized protein)
- Y39H10B.3 (DUF3523 domain-containing protein)
- C53C11.5 (Protein tipE)
- ist-1 (IRS-type PTB domain-containing protein)
- F32D8.2 (ATPase_AAA_core domain-containing protein)
- K01F9.2 (uncharacterized protein)
- B0198.2 (Transmembrane protein 196)
- T05C1.2 (Protease III)
- gcy-29 (Receptor-type guanylate cyclase gcy-29)
- cat-6 (Protein kinase domain-containing protein)
- F45E12.6 (Neuropeptide-Like Protein)
- K08B5.2 (F-box domain-containing protein)
- F59E11.5 (T20D4.11-like domain-containing protein)
- cyn-17 (CYclophyliN)
- R07D5.2 (G-protein coupled receptors family 1 profile domain-containing protein)
- tmc-2 (TMC domain-containing protein;Transmembrane channel-like protein 2)
- C05C12.6 (uncharacterized protein)
- nssp-67 (Neuropeptide-Like Protein)
- rgs-4 (RGS domain-containing protein)
- F53C3.3 (CX domain-containing protein)
- C06E8.5 (Lipid-binding serum glycoprotein C-terminal domain-containing protein)
- T20D4.12 (T20D4.11-like domain-containing protein)
- cdk-14 (Protein kinase domain-containing protein)
- B0222.15 (Activin_recp domain-containing protein)
- nlp-1 (Neuropeptide-like protein 1)
- ckr-1 (G-protein coupled receptors family 1 profile domain-containing protein)
- K02E10.7 (Protein kinase domain-containing protein)
- pxn-1 (Peroxidasin homolog pxn-1)
- C05D12.2 (EGF-like domain-containing protein)
- his-70 (Histone H3.3-like type 1)
- nlp-41 (Neuropeptide-Like Protein)
- npr-42 (G-protein coupled receptors family 1 profile domain-containing protein)
- T20D4.11 (T20D4.11-like domain-containing protein)
- T08G5.1 (Titin)
- srv-7 (Serpentine Receptor, class V)
- R13H4.7 (G_PROTEIN_RECEP_F1_2 domain-containing protein)
- itm-2 (Integral membrane protein 2)
- frpr-4 (G-protein coupled receptors family 1 profile domain-containing protein)
- nlp-79 (Neuropeptide-Like Protein)
- nhr-76 (Nuclear hormone receptor family member nhr-76)
- npr-14 (G-protein coupled receptors family 1 profile domain-containing protein)
- frpr-7 (G-protein coupled receptors family 1 profile domain-containing protein)
- F14D7.4 (pseudo)
- lips-5 (Lipase)
- F47D12.7 (Kelch repeat and BTB domain-containing protein F47D12.7)
- ZC449.5 (Proteoglycan 4)
- Y11D7A.8 (CHK kinase-like domain-containing protein)
- F59E11.6 (T20D4.11-like domain-containing protein)
- med-2 (GATA-type domain-containing protein)
- C16A11.7 (SH2 domain-containing protein)
- srd-3 (Serpentine receptor class delta-3)
- B0563.7 (putative calcium-binding protein B0563.7)
- nssp-64 (neuronal small secreted protein)
- mam-2 (MAM domain-containing protein)
- nssp-48 (Neuropeptide-Like Protein)
- ift-81 (Intraflagellar transport protein 81 homolog)
- lin-42 (PAS domain-containing protein;Period protein homolog lin-42)
- dip-2 (AMP-dependent synthetase/ligase domain-containing protein;DMAP1-binding domain-containing protein)
- pugs-7 (C6 domain-containing protein)
- npr-37 (G_PROTEIN_RECEP_F1_2 domain-containing protein)
- nlp-11 (Neuropeptide-like peptide 11)
- srt-53 (Serpentine Receptor, class T)
- pph-1 (Serine/threonine-protein phosphatase)
- clec-135 (C-type lectin domain-containing protein)
- C09F12.3 (G-protein coupled receptors family 1 profile domain-containing protein)
- sqr-1 (G-protein coupled receptors family 1 profile domain-containing protein;Putative G-protein coupled receptor F59B2.13)
- glb-24 (Globin domain-containing protein)
- B0222.5 (BPTI/Kunitz inhibitor domain-containing protein)
- T25B9.3 (Cystatin domain-containing protein)

Structure: AVG
Neuron class of one ventral cord interneuron, few synapses.
Identifier: WBbt:0003850
Parent terms: is a interneuron; is a retrovesicular ganglion neuron
